chr1 122373262 122409995
Rattus norvegicus, miEAA, miRBase Cluster precursor

microRNAs (2):
rno-mir-344a-2 rno-mir-344g
